Gene set: ITCH INTENSITY FROM MOSQUITO BITE ADJUSTED BY BITE SIZE
Species: Homo sapiens
Database: Enrichr library GWAS Catalog 2025
Set type: genes mapped to variants associated with a trait
Resource: https://www.ebi.ac.uk/gwas

Genes (108):
PTGDR, HLA-DQA2, TSBP1, AFG2A, SKA1, HLA-DRA, PINK1, MYO3B, PCGF3, HLA-DQB2, FNIP1, NTM, KIF3A, RAPGEF6, SLC44A4, STAT3, DMD, SCNN1A, APBA1, RNF2, CALD1, IL6R, ERICH3, SPATS1, MICA,
RUNX3, LTBR, LYPLA1, IKZF1, INHBE, RUBCNL, VANGL1, PATE4, SPMIP7, CAMK2G, ADAMTS10, CDC42SE2, LSAMP, ARID3B, RNF144A, NCF4, SULF1, LTK, RNF5, WNT3, SPRY1, MAPKAP1, FOXN2, IFNG, PCDH9,
HLA-DQB1, HTT, CHN2, GNG12, LALBA, C2, HLA-DQA1, RGS12, SORBS3, CFAP206, NREP, LYZL4, FBXO11, TXNDC8, DHX35, PIK3C2G, ACTL9, ABCA1, STAT6, TXN, BBS12, CSF2RB, MAGI2, EFCAB6, ABHD2,
PTPRK, FUT6, IRF1, ANKRD50, GRM8, CREB3L4, IL1RAPL1, UNC5C, TTC7B, UBL7, DLG2, PPP1R21, FNTB, LMCD1, TECRL, DYRK2, P3H2, KCTD1, HLA-DRB5, RASGRF2, HLA-C, FRAS1, IL21, TMEM14C, STAC,
CNTNAP2, DLC1, CHST3, SOX13, CHURC1, ABCC9, MPPED1, AFF4
